Curated Gene Ontology annotations of one organism
Evidence codes: EXP inferred from experiment

homoserine O-acetyltransferase activity (molecular function, GO:0004414)
- metAA1 (Homoserine O-acetyltransferase 1): enables, EXP PMID:28581482
- metAA2 (Homoserine O-acetyltransferase 2): enables, EXP PMID:28581482

Organism: Ilyobacter polytropus DSM 2926
